intermembrane lipid transfer
Canis lupus familiaris, Gene Ontology annotations

The transport of lipids between membranes in which a lipid molecule is transported through an aqueous phase from the outer leaflet of a donor membrane to the outer leaflet of an acceptor membrane. This process does not require metabolic energy and can be either spontaneous or mediated by lipid transfer proteins (LTPs).

Identifier: GO:0120009
Parent terms: is a lipid transport; is a membrane organization
Child terms with annotated genes: intermembrane phospholipid transfer (6)
Aspect: biological process
Evidence codes: IBA biological aspect of ancestor; IEA electronic annotation

Genes annotated directly (2):
- VPS13C (vacuolar protein sorting 13 homolog C): involved in, IBA
- VPS13A (vacuolar protein sorting 13 homolog A): involved in, IBA

Genes annotated directly: involved in, IEA; IBA (4):
CPTP, GLTP, GLTPD2, PLEKHA8

Genes annotated directly: involved in, IEA (29):
- BLTP3B (bridge-like lipid transfer protein family member 3B)
- PITPNA (phosphatidylinositol transfer protein alpha)
- PLEKHJ1 (pleckstrin homology domain containing J1)
- ESYT1 (extended synaptotagmin 1)
- C2CD2L (C2CD2 like)
- PHETA1 (PH domain containing endocytic trafficking adaptor 1)
- PITPNB (phosphatidylinositol transfer protein beta)
- PDZD8 (PDZ domain containing 8)
- LOC102156509 (cell death activator CIDE-B)
- PITPNM3 (PITPNM family member 3)
- OSBPL3 (oxysterol binding protein like 3)
- OSBPL9 (oxysterol binding protein like 9)
- CIDEC (cell death inducing DFFA like effector c)
- PLTP (phospholipid transfer protein)
- TIPE3 (TNF alpha induced protein 8 like 3)
- ATG2A (autophagy related 2A)
- PHETA2 (PH domain containing endocytic trafficking adaptor 2)
- PITPNC1 (phosphatidylinositol transfer protein cytoplasmic 1)
- ATG2B (autophagy related 2B)
- OSBPL6 (oxysterol binding protein like 6)
- PITPNM2 (phosphatidylinositol transfer protein membrane associated 2)
- OSBPL10 (oxysterol binding protein like 10)
- MTTP (microsomal triglyceride transfer protein)
- FABP1 (fatty acid binding protein 1)
- PLEKHA3 (pleckstrin homology domain containing A3)
- OSBPL7 (oxysterol binding protein like 7)
- CIDEB (cell death inducing DFFA like effector b)
- CIDEA (cell death inducing DFFA like effector a)
- TTPA (alpha tocopherol transfer protein)

Further genes annotated to more specific terms (6):
A0A8I3MJC5, OSBPL5, PRELID3B, STARD7, TRIAP1, VAT1
